# congenital dyserythropoietic anemia

Organism: Danio rerio
Source: Alliance of Genome Resources disease annotations
Evidence codes: IEA electronic annotation

A congenital hemolytic anemia characterized by ineffective erythropoiesis, and resulting from a decrease in the number of red blood cells (RBCs) in the body and a less than normal quantity of hemoglobin in the blood.

Associated genes (3):
- man2a1 (mannosidase, alpha, class 2A, member 1): implicated via orthology, IEA based on Man2a1 (Mmu)
- diaph3 (diaphanous related formin 3): implicated via orthology, IEA based on Diaph3 (Mmu)
- cdan1 (codanin 1): implicated via orthology, IEA based on CDAN1 (Hsa)

Further genes annotated to more specific terms (7):
- sec23a (Sec23 homolog A, coat complex II component)
- kif23 (kinesin family member 23)
- klf1 (KLF transcription factor 1)
- lpin2 (lipin 2)
- racgap1 (Rac GTPase activating protein 1)
- cdin1 (CDAN1 interacting nuclease 1)
- sec23b (SEC23 homolog B, coat complex II component)

Identifier: DOID:1338
Synonyms: Congenital Dyserythropoietic Anemias; congenital dyshaematopoietic anaemia
Parent terms: is a congenital hemolytic anemia
Child terms with annotated genes: congenital dyserythropoietic anemia type IIIb (1); congenital dyserythropoietic anemia type IVb (1); Majeed syndrome (1); congenital dyserythropoietic anemia type I (2); congenital dyserythropoietic anemia type IIIa (1); congenital dyserythropoietic anemia type IVa (1); congenital dyserythropoietic anemia type II (2)
